Organism: Homo sapiens
Source: Enrichr library Rare Diseases AutoRIF Gene Lists
Set type: genes associated with a disease
Resource: https://amp.pharm.mssm.edu/geneshot/

Genes (44):
- ADM (adrenomedullin)
- ADO (2-aminoethanethiol dioxygenase)
- AGA (aspartylglucosaminidase)
- APC (APC regulator of Wnt signaling pathway)
- AVP (arginine vasopressin)
- BAD (BCL2 associated agonist of cell death)
- CD34 (CD34 molecule)
- COIL (coilin)
- CPM (carboxypeptidase M)
- CYP2E1 (cytochrome P450 family 2 subfamily E member 1)
- DAO (D-amino acid oxidase)
- EPO (erythropoietin)
- FRK (fyn related Src family tyrosine kinase)
- GAA (alpha glucosidase)
- HEBP1 (heme binding protein 1)
- HGF (hepatocyte growth factor)
- IDE (insulin degrading enzyme)
- IL10 (interleukin 10)
- IL6 (interleukin 6)
- KDR (kinase insert domain receptor)
- LPA (lipoprotein(a))
- MAL (mal, T cell differentiation protein (MAL blood group))
- MMP1 (matrix metallopeptidase 1)
- MMP9 (matrix metallopeptidase 9)
- MTOR (mechanistic target of rapamycin kinase)
- NAB1 (NGFI-A binding protein 1)
- NAB2 (NGFI-A binding protein 2)
- NFE2L2 (NFE2 like bZIP transcription factor 2)
- PAH (phenylalanine hydroxylase)
- PALM (paralemmin)
- PCNA (proliferating cell nuclear antigen)
- PDGFRB (platelet derived growth factor receptor beta)
- POLE (DNA polymerase epsilon, catalytic subunit)
- POR (cytochrome p450 oxidoreductase)
- PRKN (parkin RBR E3 ubiquitin protein ligase)
- PTS (6-pyruvoyltetrahydropterin synthase)
- PVR (PVR cell adhesion molecule)
- RHEB (Ras homolog, mTORC1 binding)
- SACS (sacsin molecular chaperone)
- SCT (secretin)
- SRI (sorcin)
- TF (transferrin)
- TGFB1 (transforming growth factor beta 1)
- TTPA (alpha tocopherol transfer protein)

Gene list: Congenital arteriovenous shunt
